Organism: Homo sapiens
Source: DisGeNET, all sources
Class: Disease or Syndrome

Score 0.3 or more (103):
HLA-B, HLA-C, IFNG, IL2, IL10, KIR3DL1, MBL2, CCL2, CXCL12, CD28, ALB, CCL3L1, IL2RA, SERPINA1, CCL3, TLR3, CX3CR1, HP, SLC11A1, TRIM5, APOA1, CCR3, CXCR1, SIRT1, BAX,
CDC42, CDKN1A, FCER2, HSPB1, HSP90AA1, ILF2, MDM2, OGG1, PPIB, CCL11, IPO7, CD209, ADRB2, BIRC2, BIRC3, ARHGAP4, ARHGDIA, ARHGDIB, CLIC1, GADD45A, EIF4A1, EIF4EBP1, GTF3A, HDGF, HSPA9,
HSP90AB1, HSPD1, IL4R, EIF6, KPNB1, LYN, MAZ, NUP88, ODC1, PSMA4, PSMA5, PSMA6, PSMB4, PSMB10, PSMC3, PSMC5, PSMD3, PSMD8, PSMD13, PSME1, PSME2, PTCH1, RAN, RANBP1, SFPQ,
SRSF1, SNRPD3, SRF, TAF9, CCT3, DNAJC7, U2AF1, YY1, EIF3B, SRSF9, RAB11B, BAG3, PSMD6, ALYREF, PSME3, NUTF2, SIGMAR1, EMG1, CCT7, PRPF8, HSPH1, SF3A3, COPS6, RAB32, CCT5,
PSME4, ARAP3, GRPEL1

Score 0.1 to 0.3 (32):
ABCB1 PTGS2 LCK OPRM1 AGRP APOE CD9 CCR5 CTNND2 IFNA1 IFNA13 IL4 IL6 IL7 IL7R IL18 CXCL10 ITIH4 CCL5 TNF CXCR4 ARTN NEBL TMED2 TPPP
CHP1 APOBEC3G MACROD2 NRSN1 CCR2 LINC02605 H3P19

Score below 0.1, mostly text-mined (672):
CD4, CD38, KIR3DS1, APOL1, ACTB, FCGR3A, IL1B, S100B, CCL4, TRBV20OR9-2, ERVW-1, ERVK-6, ERVK-20, IL15, PDCD1, TGFB1, SAMHD1, CD274, FOXP3, HAVCR2, BCL2, GC, GEM, HLA-A, CXCL8,
KLRB1, BRD2, CD34, CD40LG, DPP4, DUSP5, HLA-DRB1, HLA-G, KIR2DS1, KIR3DL2, LGALS9, PAEP, TLR4, TP53, PSIP1, IGHV3-75, IL22, TLR9, IL27, IFNL3, BCL6, CXCR5, CCNT1, CREB1, CRP,
CSF2, CYP2B6, EMP1, GJA1, HMOX1, ICAM1, KLRC2, LAG3, PREP, PTPRC, SRY, TAC1, TAT, CCL4L2, HCP5, PTPN22, TLR7, IL17D, IL21, CCL4L1, BED, ERVK-32, APP, BST2, CASP1,
CD27, ENTPD1, CR2, CTLA4, CTSB, ATN1, ENPEP, FCGR1A, FCGR2A, FUT1, ACKR1, CXCR3, GPT, NR3C1, GZMB, HLA-DQB1, HLA-E, IL1A, IDO1, ISG20, MIP, MAPK1, PSMD7, RNF2, SLC2A1,
TACR1, TLR2, VCAM1, CD163, CLEC4M, TRIM22, B3GAT1, ICOS, IL23A, RTEL1, MYDGF, ACKR3, SCD5, NAT2, FAS, BRCA1, CD14, CD80, CDKN2A, CHI3L1, CCR6, LTB4R, CYP3A4, DRD3, EDN1,
FBL, EZH2, F3, FCGR2B, FCGR3B, FOXO3, GFAP, GH1, GLB1, GSTM1, GSTT1, TNC, IFN1@, IFNA2, IFNB1, IGFBP7, IL2RG, IL5, IL9, IL13, IL16, INSRR, IRF1, IRF7, ITGAL,
ITPA, KLRC1, KLRD1, LAMC2, RPSA, LCN2, LEP, LPA, MMP7, MRC1, NUCLEOLIN, PAK1, PML, PON1, PPARG, PRF1, RAG2, RALA, RPS6KB1, RYR3, CCL22, SELE, SLC6A3, TACR3, TFRC,
TYRP1, VDR, VEGFA, VIPR1, CUL5, KMO, TP63, SOCS1, TNFSF10, SOCS3, FCGR2C, ARHGEF2, IL32, PDLIM7, NCR2, RBM8A, RABEPK, LANCL1, BATF, EBNA1BP2, TREX1, CD300A, SMUG1, POLR1H, CD207,
USE1, CCL28, UBE2Z, PNPLA3, PTPN5, IL33, DNER, NLRP3, TAF8, RBM45, BTLA, TIGIT, PCSK9, COPD, ARMH1, STING1, SERPINA13P, MIR125A, MIR146A, MIR20A, MIR21, ERVK-2, ERVK-12, ERVK-22, ERVK-18,
ERVK-11, IFNL4, H3P28, AADAC, ABCA1, ABO, ACP3, ACTG1, ADA, ADAR, ADRA1D, APEH, FASLG, STS, ATM, ATP2A2, B2M, BAD, BCS1L, CFB, BGLAP, PRDM1, BMPR2, CAD, CAMP,
CASP3, CAV1, RUNX2, CD1A, CD1C, CD3E, CD3G, CD247, MS4A1, CD86, CD47, CD58, CD68, CD70, CDK1, CDC25B, CDH2, CDKN1B, CFTR, CHRNA4, CHRNA7, CISH, CLU, CCR4, CCR8,
CNR2, COMT, COX8A, CRHR2, CSF1R, CSF3, CST3, CTNNB1, CYLD, CYP1A1, CYP2D6, ACE, DEFA5, DEFB1, DEFB4A, DOCK2, DRD2, DRD4, RCAN1, DTX1, DTYMK, DYRK1A, EDN3, EGFR, ELK3,
ELK4, ENO1, F2RL1, FABP4, FAP, FCGR1BP, FCN2, FKBP4, FKBP5, FLNA, FLT3LG, FUCA1, FUT2, G6PD, GAD1, GALT, GATA3, CBLIF, GLI2, GLS, GLUL, GNAO1, GOLGB1, GPR15, GPX3,
GRB2, GSK3B, GSN, HADHA, HBA1, HBA2, HCRT, HEXA, HEXB, HFE, HLA-DOA, HLA-DPB1, HLA-DQA1, HLA-DQB2, HLA-F, HSF1, ICAM2, ICAM3, IRF8, IDH1, IFI16, IFI27, IFNA17, IFNAR1, IGF1,
IGF2R, IGHG3, IL1RN, IL6ST, TNFRSF9, IL17A, ILF3, INSR, IRAK1, IRF3, ITGAE, ITGAX, ITGB2, ITK, JAK1, KCNH2, KCNJ3, KIR2DL2, KIR2DL3, KRAS, LAIR1, LAMP1, LBP, LEPR, LGALS1,
LIMK1, LIPA, LRP1, LTA4H, LYZ, MAN1A1, MAPT, ADAM11, MDK, MECP2, MGMT, CIITA, CXCL9, MAP3K11, KMT2A, MMP8, MUC1, NCAM1, NDUFA6, NEDD8, NFE2L2, NHS, GNE, NRAS, NRGN,
YBX1, NT5E, NTS, NUP98, OPRK1, P2RX7, PAK2, PAPPA, PDYN, PI3, PIK3CA, PIK3R1, PIK3R2, PMAIP1, POLB, POLD1, POMC, PON3, CTSA, PPIA, PRKAA1, PRKAA2, PRKAB1, PRKCD, PKN1,
EIF2AK2, PSAP, PSMD9, PTBP1, PTEN, PTGS1, PTN, PTPN4, PTPRH, PVALB, PVR, RAB4A, RBBP4, REG1A, RENBP, RNH1, RPL17, S100A1, CCL18, CCL19, CX3CL1, SDC1, SDHD, SELL, SELP,
SELPLG, SLAMF1, SLC1A2, SLC1A3, SLC12A3, SNCA, SOAT1, SOD2, SPN, ST2, STAR, STIM1, SERPINA7, TERT, TGM2, TIMP2, TIMP3, TK1, TOP2B, TRAF1, TSC1, TSC2, TSG101, TTR, TNFRSF4,
UNG, UROD, VIM, TRPV1, WEE1, ZNF134, PLA2G7, SEM1, FGF23, CDR3, MKKS, ULK1, MMP23B, MMP23A, YARS1, EIF3D, BECN1, TNFSF12, TNFSF9, TNFRSF18, TSC22D1, APLN, ARHGEF7, CBFA2T2, ATG12,
XPR1, NOG, MAPKAPK2, NHERF1, FADS2, ABCG2, TBPL1, APOBEC3B, NCOR2, ISG15, RAPGEF5, MATR3, SPATA2, MFN2, ACOT8, BCL2L11, ABCB6, IL18BP, LRPPRC, CEBPZ, LILRB2, IFITM3, ARIH2, CLEC10A, SLC9A6,
ZNRD2, IFI44, CXCL13, KHDRBS1, CXCR6, DCTN6, PRSS21, LILRB4, IL24, TMSB15A, TMED1, LILRB3, LILRA3, LILRA2, ADRM1, ADAMTS13, CD160, DKK1, TBC1D9, PPP1R13B, MLYCD, TNPO3, HSPBP1, PANX1, SUN2,
SAMM50, CLEC4E, HAVCR1, IL37, HPGDS, SGSM3, IGHV3OR16-7, IGHV3-69-1, TRBC2, HIPK2, PYCARD, IL19, IL21R, MBL3P, SOST, TMED7, RMDN1, AADAT, TLR8, GDE1, CD244, POLE3, KRT20, UGT1A1, PPP1R12C,
NDE1, MKS1, PRMT6, RMDN3, ADI1, DRAM1, SYBU, KMT2E, PDXP, MCOLN1, AICDA, SEMA6A, HAMP, SLAMF7, PTBP2, SIGIRR, BACH2, ERAP2, SEMA4A, P2RY12, DCLRE1B, BCL11B, COLEC11, NEIL1, NLRX1,
VPS37B, ZC3H12A, RNF39, PDCD1LG2, CD276, CMIP, ZNF469, ORAI1, LRRCC1, CHRFAM7A, SLFN11, CACNA2D4, MUC16, SLAMF6, LEAP2, MMP21, DEGS2, SCLT1, EMB, SLCO6A1, COMMD1, RMDN2, FREM1, APOBEC3F, TBATA,
NCR3, OR10A4, BTBD8, TMSB15B, ZFP57, ARSH, TICAM2, GSTK1, NDUFS7, LOC390714, CIMT, MIR125B1, MIR139, MIR150, MIR155, MIR19B1, MIR222, MIR27A, MIR29A, MIR34C, TNFSF12-TNFSF13, EIF2AK4, MIR381, RUMY2, MUC5B,
POTEF, RUMY1, PSS, DEFB4B, TMED7-TICAM2, MIR3162, LINC01672, OCLN, MICA, RPL17-C18orf32, ERVW-4, PSC, COMETT, LOC102723407, LOC102724971, LOC102725035, LOC105379528, LOC107987462, H3P23, H3P11, H3P10, H3P29

Disease: HIV Infections
UMLS: C0019693
